# Anteromedial visual area, layer 5

Organism: Mus musculus (genes given as human orthologs)
Source: Harmonizome dataset Allen Brain Atlas Adult Mouse Brain Tissue Gene Expression Profiles
Set type: tissue
Association: gene-tissue associations by differential expression of gene across tissues
Measurement: gene expression by in situ hybridization

High expression (702):
CFAP251, TG, CD2BP2, AKAP7, GAPDH, VPS13A, FGF5, HMGCR, C2orf80, PIM3, MEF2D, ATP1A1, PIGH, CYB5R2, TRIM54, CDH19, DACH2, SH2B2, SLC39A8, ADNP2, FGF6, EID2, GLT8D2, SEC11A, GADD45B,
TRA2A, TTC21B, JPT2, ZDHHC16, RPSA, PPAT, R3HDM2, DHH, TTC13, MYBL1, BPIFB2, LIPG, TRDMT1, GATD1, DNAH10, KIF2C, SMTNL1, IL17A, SKA1, HYAL4, CCDC90B, TGM4, STEEP1, SNCB, PIK3R2,
DSCC1, ARL16, MYLK3, CDIPT, ACOT9, VSIG4, CCKBR, BHLHE40, PFKP, GPI, DUSP3, DCTN6, FMR1, CMIP, PTGES3L, RFLNB, ELP6, BCL2L14, BCL7A, CHAC2, UBTD2, IRS2, PROCR, CAMP, PSMC3IP,
CLEC18B, CREBBP, PPM1H, TECR, ELOVL2, ENGASE, KCNH3, DUSP6, HEATR3, SOX18, FRMD6, ASAP1, SMPDL3B, SUSD5, DIAPH3, RAB3D, MTA1, DUSP14, LDHA, NRN1, ARL13B, MTERF2, SMYD5, INTS15, RAB11FIP4,
EGR2, SULT2B1, FHIP1B, POFUT3, DYNC2I1, AP4E1, CAMK2A, ITPRID1, TICAM2, CGGBP1, NLRP2, IFT70B, IL18, ZNF22, AP4S1, RPE65, TRIB1, IL23A, SYT8, HES5, IQCF5, MED14, GLMN, AOAH, DHPS,
TRIM47, SRD5A2, NEMP1, S1PR4, MSRB1, ATP12A, FPGT, HKDC1, ASF1A, ZSCAN5B, LAMC2, AGXT, FLAD1, ANTXR2, HOXC12, EGR3, NLN, SPATA2, ZGPAT, WDR83, CCN1, STX1B, GRK6, PPME1, FOSB,
LSM6, ZIC4, TLX3, ETV2, ARNT2, OBP2B, EGR1, ZNF426, DMRT2, IFNB1, PFKM, CNKSR1, SLC39A10, PDXP, OXCT1, CASP16P, DENND6A, UBE2I, IL17RA, PIN4, DCLRE1A, UQCC4, NOP2, POPDC2, TNRC18,
SERTAD1, TESMIN, STARD8, NR0B1, CAMK1G, TBC1D30, ARHGAP32, TRAPPC6A, MAP9, KRT77, GIPC2, PTPN23, DMTN, REG1B, ARFGEF3, NPTX2, NFIX, LINGO1, LOC102723903, RAB6B, DCLRE1B, DCBLD2, MED22, H1-6, PLEKHA4,
GRAP, CDKN1A, TUBA1B, NR4A1, LTK, SACK1F, TIMMDC1, SLC10A1, HACD2, KCNB1, SPRYD7, ZNF569, POLR2H, CACNG3, KLRG2, SCEL, DPP10, KBTBD4, NHERF4, POLR2G, BDNF, KLF15, HHIPL1, RAB17, CDKL5,
ZNF334, FANCD2OS, TSGA10IP, SLX4, NOC4L, OPN1SW, LTB, OR9Q1, IGSF9B, LOC100129924, CCT7, ADRB1, ARV1, SPAM1, SLC27A5, RDM1, DNAJB5, BAZ1A, CBX1, PPP3R1, RNF126, OR2C1, POP1, FBXL14, TRPA1,
MRGPRX1, SPRED1, CLSTN3, SYCP1, BRINP1, SNX14, STK40, SPATS2L, GMEB2, MAK16, RTBDN, HCFC2, ATPAF2, ZSCAN30, SACK1A, DTX4, BSN, ANKRD34A, FAM228A, NUDT5, RHOC, H3C15, TNKS2, KCNK6, POP7,
SLC46A1, INPP5D, PLPP2, CCDC12, INSM2, BROX, CENPB, OR14J1, ZSWIM4, ADGRL1, JSRP1, BEST1, TNFRSF19, VGLL4, CD34, POMGNT1, METTL25B, ARL4D, WDR54, RAB23, FGFBP3, LDB2, SPRED2, CUX2, RHPN2,
PDZRN3, ZFAND3, RGS9BP, SLC25A46, SLC14A2, USP30, INTS7, PREX1, BMPR1B, MARCHF9, C17orf67, SAP30BP, COQ10B, IGFBP4, FUT9, MADD, C3orf70, PTPMT1, SPAG5, SEPTIN1, MAPK4, BMERB1, FGF8, PGK2, MAP3K9,
DOC2A, BTBD10, PGAM5, BMX, FOS, CDKN2AIP, NECTIN3, DENND5B, MAPK11, DCLK1, LGALSL, ABRAXAS1, DEPDC1, TPGS1, OTUD6B, TRIM32, PDGFB, C6orf120, SAFB, KIFBP, PGAP6, VTI1A, PKNOX2, SIL1, PHF24,
NUDT17, SUMO2, GPA33, MERTK, IBSP, SOX17, GBP4, NET1, PIERCE1, PITPNM2, ZBTB16, RAI1, JADE3, RETREG2, RGMB, ITK, WDR82, SFXN3, EXOSC10, ETV5, MCM9, FADD, FGA, EGLN1, DCTN5,
ZC3H18, UQCRQ, ZNF175, CHRM3, CYB561A3, CLMB, CKMT2, KCTD15, TRAPPC3, ZFP37, ADAMTS13, MAN1A2, SPATA25, PSD3, KLF9, KCNE3, PRAG1, TNFSF18, UPB1, ZNF771, IRF2, SPPL3, ARPP21, SHANK2, MCL1,
SELENOK, ARHGAP30, IER5, LARP6, EDN2, MMP19, OR10W1, RNF169, VOPP1, PPP1R12A, DMXL2, ANGEL1, MRPL53, GIPC1, TDP1, IGFBP1, RB1, S100A4, CCAR2, BTBD8, DNAJC28, OLFM2, TRUB2, CCNT1, DOHH,
ZYG11A, RGS4, KCNQ5, SYN1, PRDM15, OSBPL10, SCHIP1, NUP160, SMARCA4, MTERF1, CALHM2, CSTA, COX20, TOGARAM1, RILPL2, TTLL11, MMGT1, TIPARP, FAM13C, TTBK1, PPP1R3F, RIMBP2, GDF6, NOL4, SRARP,
POLR2E, PCDHB4, NECAP2, PKN1, CCR5, LYG2, NR4A3, ZNF597, ZNF281, ANKS6, EPOP, FXYD4, CEP20, NKAPL, ZBTB45, TMEM119, PRR3, VGLL3, LRATD2, HOXA6, GPR87, TUSC1, LIN28A, YBX3, ABHD6,
DCPS, NSMCE2, CDK2AP2, ARCN1, NDUFAF3, RAPH1, POLRMT, HAUS3, SF3B1, ZNF143, NUDT3, CDH12, RTN4RL2, ZNF322, LIN7B, MS4A2, FST, SMPD1, NPNT, SMARCE1, CSRNP3, MBOAT2, MPL, DHX16, NHEJ1,
MITD1, HNRNPAB, DTL, RFX2, TNNC1, PURB, SMYD1, RAB32, ARF1, MRPS17, AMDHD1, DDX41, PDS5A, SLITRK1, ARHGAP1, ADIPOR1, CLPS, DACT2, IFRD1, ENPEP, ACVR1B, HAS2, ARC, THAP7, KLHL30,
IGFBP6, TET3, DIO2, RNF214, CNTN3, PAPOLG, GNL3, MNMIP1, PTGS2, ZNF212, TUFT1, RGS13, NEUROG1, PPM1L, UNC13A, KATNAL1, PIK3R6, TGFBR1, VGF, TNFRSF18, MYL4, SENP1, ADAMTS7, LGALS4, TREML2,
USP44, OR52B2, VPS37D, GPAM, SORL1, TNPO2, GATAD2A, ERCC6L2, PER1, GIT1, RBM48, ZFC3H1, NMI, PSMB8, LMTK2, ARL6IP5, FAM151B, ARFRP1, CARNMT1, CHMP7, SLC30A3, HSD17B1, GPR34, SLC23A1, KRT79,
UXS1, DTWD1, STAMBP, FBXO41, STXBP5, GNA12, CIT, TBXA2R, CLEC4M, FAM131A, HYCC2, TBR1, RAB6A, CD3G, ROBO3, PPRC1, RAB7B, UNC50, ZNF394, CABIN1, EXD2, IFNA4, WDR45B, FLOT1, LARP4B,
B9D2, MED13L, MAGEB1, SF3B3, SPAG9, SYTL2, SPRY2, KPNA3, HOGA1, TCF20, GATAD2B, GFRA2, LRG1, SLFN12L, PANK1, KLK5, STX5, CCDC159, ST6GALNAC2, SYCN, ATP2B2, EXOC5, CASP8, LPCAT4, PLP2,
PTPN5, GMPPB, E2F8, GCAT, SORT1, GSC2, PLEC, ZNF775, MTO1, SYPL2, CAPZB, KIAA1549L, C11orf65, LINGO2, DCAF5, KBTBD2, OPCML, CTU1, OR2AG1, IL18R1, NFKBIB, TPPP, SLC16A7, LRRC4C, PIGN,
MLIP, ETF1, DUSP18, OR10J5, NME6, CBX6, ARPC5L, UNC45A, PCSK5, ACAP1, TADA1, KPNA6, APBA3, PAK6, NME7, MAGI3, SGK2, GCA, DNAL1, SLC26A4, IGFN1, SLC9A9, PRM3, SMIM7, LCMT2,
TTYH3, SH3BP2, RPAP3, SCARF1, R3HDM1, JCAD, FCMR, NGRN, RAP2A, RIPOR3, B3GNT3, USP13, VAPA, DLG1, TTYH1, SNX15, TMED9, ZDHHC18, ADPGK, MYL2, BANP, MAFF, MISP, RBM41, TMEM132D,
SYT16, PRKD2

Low expression (835):
OR4C3 TWSG1 SEC31B CNDP1 ANKRD22 IRF1 OLFML1 GMDS SEMA3D C1orf53 NUP210L KCNE4 MMP9 CLVS2 SVOPL CD74 EDEM1 RTP2 UGT2B17 ANKRD65 RNF151 ELMO3 LEF1 FAM124B PFN4
TMEM186 SLC25A24 GPR37 METTL18 LAMB2 ACAA2 TMPRSS12 GFAP TNK1 ALS2 CALR3 PLK3 PKD2L2 C1orf115 PELI2 CFAP141 PTS CAV1 TXNIP CCL28 VEGFD RGS3 TMPO IFRD2 ATG4A
ZNF474 TRAM2 BBOX1 WDR27 TLR8 PLEKHN1 SLAMF9 CASS4 CATSPER3 COL5A2 FAM227B OR1N2 RFK SOX13 DENND5A VIT CLHC1 CFAP418 WFDC8 AAAS SYPL1 NELL1 CTNNA3 KCTD21 SLC16A4
OGG1 SLC26A2 TRAF3IP2 CD48 SGPP1 SLC6A13 MMUT CNN1 DGKA DCBLD1 POU2F1 EFEMP1 NRAP OR11H6 CHID1 ARHGEF10 TMEM38B SLC39A12 AURKAIP1 RFXANK TOP3B NUF2 ADAMTS12 D2HGDH TAS1R2
FAM174C TMUB1 CD69 RHBDF2 OR4M1 LYZL1 DTNA BLTP2 FOXA1 ARL2 FAHD1 PIGP ACSS3 MBTD1 LGALS8 IDH2 LOC730159 NLRP9 RASGRP3 RNF223 PARVA ABCD4 DBI SLC6A12 ZUP1
PLAAT5 MGARP SLFNL1 CFAP300 SLC26A11 SLC16A9 DLK1 GALNT1 QNG1 CSHL1 CAPZA3 STYXL2 FGD6 PCGF1 FBLIM1 PPCS PIGV KRTCAP2 PDIK1L KDELR2 SELENOP PTH LRRC1 ATP1A2 LIN9
MRPS28 ABHD3 BICC1 MTRF1L PPP1R13B AMPD3 COLEC12 SCPEP1 AKR1B10 PACRGL CA14 UGT2B28 NMB VSTM4 ENTPD2 H1-8 ZC2HC1C QKI KATNA1 CTXN2 EBF3 RCSD1 GJB1 TGFB3 CDH5
PLIN1 SEC16A CCDC34 NRROS CEP192 COL4A4 PGM3 MDC1 SLC67A2 DDAH2 KCNK13 GLO1 TNN NATD1 C1orf74 MCTP1 PLEKHF2 MAOB PAX9 TCN2 NOC3L KRT17 HEATR5B TYW5 TMLHE
TBC1D4 PTGR2 CASKIN2 UPK1B CNN3 MEPCE PAG1 SLC22A6 MVK USP54 DNAJC1 PPM1N SEC24D VPS50 MICU3 C2CD2 C9orf43 PLBD1 PHACTR2 STEAP4 RPL17 SPACA4 NDUFAF1 VTN TBCD
MIP NACA TMEM63A CAPZA1 DUS4L MYO15A PRELID3B BAMBI SOX5 CD5L IL13RA2 LRRC46 CR2 CD44 TSHR RASSF2 PCBP3 PDGFRB SMIM8 SLC16A10 SHH TTLL4 RHOF AUNIP GLB1L3
CFAP298 ARHGEF16 WDR55 GJB5 CCT2 ZNF780A DBT ECSIT SMOC1 ITGA10 LRCH1 MPPE1 MIA2 TCAIM ABCG2 TBXAS1 PLPP5 LSP1 TMEM225 PRR5L LILRB3 PLGRKT TSPAN4 CDK18 ZBTB20
CPN1 ZNG1A CD300LF DALRD3 FGL1 FLII SNX20 MDK DYTN SCARB1 RIMKLA NOP9 MTHFD2L TNNI1 RIOK1 NSF PIGF CDRT4 CYP2E1 DNAJA4 TXNDC5 IZUMO1 CD79A REX1BD COL11A1
ADI1 ARPC2 LGALS9B RPL18A MAP3K19 OSM FRMD4A KCNK7 ALDOC EIF4G2 SLC30A7 TRARG1 NID1 VPS35L ASF1B C11orf97 NGDN ANXA2 DAAM2 SF3A1 RFTN1 BZW1 FLT1 VCL NUBPL
NLRC5 RRAD TUBE1 CLPX NALCN GORASP1 ARMC6 XKR8 GFI1B TRMT11 LARP7 SLC4A2 HOOK3 KCNJ13 NCS1 SLC41A3 SRBD1 OR51B6 FA2H GHDC IFT52 VDAC3 FLNA ITPK1 PAK2
KDM5D CAB39L PLEKHG2 KANK4 TMEM205 CDK5RAP1 NPR2 IFIT1 ALKBH8 SLC9B1 PPCDC SLC25A18 C6orf136 RGSL1 ZNF687 DOCK9 ZNF473 SOS2 DAAM1 MS4A13 MMRN2 GPN3 AKR1D1 CCR6 HOMER3
FAM53A AP3S2 LIMK2 TPPP3 PANX3 UCP3 NDUFS3 CNKSR3 SAMHD1 MRPS22 LRRC63 PGM1 ACER1 ERCC6L ODAPH AKT1 BCCIP AQP4 CHEK1 CST3 HMGA1 GFRA1 PRKDC RPN2 ENKD1
FASTK STEAP1 TLR7 TGFB2 KLF11 RPL12 OVCA2 ASB15 GNL3L TANC1 RIDA FBXL21P CHPT1 TMEM53 PNPLA2 DHRS7 CYP2J2 ITGA2B GJC3 PRELP PLEKHH1 TMEM35A ACADSB FBXO43 CDH3
ADCY5 CLDN9 ADCY7 SSR1 CMTM5 MTAP GAL AMBN MMACHC ME2 GPR137 SLC6A9 EMC9 GSTM2 ACHE GPRIN2 FRMD4B ELOC ME1 RHOG PBLD GTF3C2 DPP6 NDUFAF2 CD81
SREBF1 PARD3 CCM2 AHNAK QDPR PRDM6 CXCL10 IL6R KIF13B DYNC1I1 CEP295NL DNAJC9 SLC33A1 LRSAM1 CHST2 C19orf81 MIMS1 HOPX CLEC12A KCNG2 LOC100507656 EARS2 ADPRH DRD5 AK3
ARL8A RPS12 TOP1MT PNPLA6 SLC5A11 IL36R MARF1 P2RY10 PTGDS BAZ2B MYLK ALKBH5 MICOS10 KHK C4orf51 DPY19L4 CATSPERB KLF1 DNAH7 DNASE2 MTSS1 MED8 CDH17 ATRAID ATF3
DDC SEZ6L2 SLC6A11 LRRC34 ADAM28 RUFY4 SLC5A3 IGFBP3 TADA2A KCTD9 DDX3Y MPND ACE KIF12 MMP11 LSS CA2 FAM227A RET TEK TMEM252 SH2D1B ABCC6 PPIH HLA-DQA1
KLHL5 OPRM1 ZNF383 RLIG1 SERPIND1 TNFRSF21 GLUL NUDT21 CCL19 ZSWIM2 APOM CRYAB UNC119 CCDC78 TGIF2LX GTF3C1 BGN SLC4A4 AGPAT3 SEPTIN4 APEX2 GLMP CD302 DOK1 DGKQ
AHCY NAPRT FGFR1 NPC1 LRRC8E APPBP2 ENTPD5 PDGFRL KANK2 KAT2B NDUFA7 PCMTD1 TRIM42 FETUB CLEC16A GOT2 HNRNPA2B1 DHX34 CMC2 ELOVL5 SLBP AQP1 DNER NHS DNALI1
FIMP1 AKAP8 ATP4A ILKAP RAP1GAP CD300LG ST3GAL1 BCAN BSG EID3 CCDC116 CDHR1 INPP4B CCNA1 ART5 LRRC8A DOCK5 UMPS RINL TAP1 NDE1 TMCO4 LRMDA PBX3 TMEM221
PDLIM2 GLIS1 TMEM117 ALKBH3 IFIT1B BBS2 RPS13 MITF MAPK12 FAM217A U2SURP CEP112 AMY2B FKBP11 CHRNB2 CDHR5 DTYMK GJB2 TRAPPC5 TMOD3 NELFE STAB1 GREM1 CDX2 EHD4
CREBRF TKTL2 GSN ANGPTL4 CANX LRRC69 ASB2 GLTP RETSAT AMIGO2 TMEM176A ICAM1 ABCC9 TSPAN33 KDM2B ITIH5 SNED1 C4orf33 C9orf85 ADAMTS5 TKT ARL6 GHR ZNF423 GORASP2
TMEM248 OCEL1 GUCY2F PLCD4 CRADD FAM199X SERPINA3 ZNF618 HS6ST2 YIF1A DCK EPS15L1 OGFOD2 TCTA MCUR1 SLC8A3 ENKUR ELOF1 ORMDL3 TMEM171 SFN ZBTB49 BPIFB4 FAM120B OLIG1
DPM2 CNTN2 AGPAT2 FAM216B MTUS1 USP39 EXOSC2 SH3KBP1 GDPD3 CD9 IPO13 AURKB HSPA4L EDDM3B NAGLU AP1G1 TM7SF3 ENPP4 SPON1 ALDH4A1 SERPINB1 P2RY6 PHOX2A DACH1 TMC4
ECH1 AIMP2 MATCAP2 SLC25A17 PRPF40B ATP5F1A PAIP2 ACP6 TMEM242 PLCD1 PELO TARS2 TGFBR2 SERPINH1 POLR2B CRYGS RNF135 TMEM150C SULT1C3 UBE2G2 PI4K2B CLPTM1 SPEM2 RYR3 P4HA2
BORA DENND4C PADI1 PDXK ZNF648 PRR18 POLR3E OGDH FARS2 ATP5PB NIPSNAP1 GNG13 GTF3C5 MYOF MYO3B WSCD1 IFT74 LHFPL3 MPDU1 GJA1 CNIH1 E2F4 CEP120 GTF2I HCRTR2
PIK3AP1 SMPDL3A AIF1L TNFSF13 ZKSCAN8 NUCB1 TCF7L2 CPSF4L TMEM229A ALDH9A1 SPR BNIPL CASP2 HSPB8 TMEM101 GPR45 OSTC SHCBP1L PRKAR1A CCL4 TMEM219 PALB2 SSPOP LPAR1 SIGLEC1
GSDME ANKRD55 DHX35 GBP2 KIF26B ZDHHC11 SLCO3A1 LDHD KARS1 ZMAT2 EFCAB14 HSPB1 MRPS5 SDC4 CAST RANBP10 ZNF641 TTLL6 SEMA6D NPHS2 CD63 ZNF658 HOXA9 PCYT2 ELF2
AMER1 MS4A3 ATR CKB ATP2C2 FASTKD2 CBLC MRPL45 CLDN11 TRAF5 FILIP1L SPACA1 ST8SIA1 ANGPT1 PIK3C2B RCC1L SMIM14 MCOLN3 CCDC6 ACMSD APOE METTL21A RAD1 RPS28 PSMB11
ARPC1B IL21 GPSM3 HCN3 APPL2 EXO5 KLHL24 FBXL13 PSAT1 LRRC59
